Organism: Homo sapiens
Source: Alliance of Genome Resources disease annotations
Evidence codes: IAGP association of genotype and phenotype; IEA electronic annotation

Associated genes (1):
- TMEM67 (transmembrane protein 67): implicated via orthology, IEA based on Tmem67 (Rno), tmem67 (Dre) | implicated, IAGP PMID:23351400; IAGP PMID:17377820; IAGP PMID:17397051; 3 more

Disease: Meckel syndrome 3
A Meckel syndrome that has material basis in an autosomal recessive mutation of the TMEM67 gene on chromosome 8q22.1.
Identifier: DOID:0070117
Synonyms: Meckel-Gruber Syndrome, Type 3; Meckel syndrome type 3; MKS3
Parent terms: is a Meckel syndrome; is a polycystic kidney disease; is a Encephalocele; is a Ciliary Motility Disorders
